Factor: TRPS1 (transcriptional repressor GATA binding 1) (part 5 of 14)
Species: Homo sapiens
Database: GTRD 20.06
Method: at least one ChIP-seq meta-cluster of the factor in the promoter, -1000 to +100 bp from the transcription start site

Bound genes, continued:
ENSG00000227175, ENSG00000227177, ENSG00000227195, ENSG00000227203, ENSG00000227205, ENSG00000227212, ENSG00000227215, ENSG00000227227, ENSG00000227236, ENSG00000227261, ENSG00000227262, ENSG00000227288, ENSG00000227295, ENSG00000227300, ENSG00000227307, ENSG00000227313, ENSG00000227368, ENSG00000227370, ENSG00000227376, ENSG00000227382, ENSG00000227383, ENSG00000227397, ENSG00000227398, ENSG00000227413, ENSG00000227416,
ENSG00000227417, ENSG00000227438, ENSG00000227468, ENSG00000227482, ENSG00000227486, ENSG00000227487, ENSG00000227491, ENSG00000227492, ENSG00000227495, ENSG00000227497, ENSG00000227508, ENSG00000227509, ENSG00000227513, ENSG00000227514, ENSG00000227538, ENSG00000227540, ENSG00000227543, ENSG00000227589, ENSG00000227604, ENSG00000227607, ENSG00000227615, ENSG00000227621, ENSG00000227634, ENSG00000227638, ENSG00000227644,
ENSG00000227653, ENSG00000227671, ENSG00000227685, ENSG00000227702, ENSG00000227709, ENSG00000227710, ENSG00000227713, ENSG00000227718, ENSG00000227725, ENSG00000227728, ENSG00000227742, ENSG00000227747, ENSG00000227755, ENSG00000227758, ENSG00000227765, ENSG00000227766, ENSG00000227773, ENSG00000227775, ENSG00000227779, ENSG00000227790, ENSG00000227799, ENSG00000227803, ENSG00000227813, ENSG00000227814, ENSG00000227817,
ENSG00000227834, ENSG00000227838, ENSG00000227842, ENSG00000227845, ENSG00000227857, ENSG00000227864, ENSG00000227882, ENSG00000227893, ENSG00000227910, ENSG00000227938, ENSG00000227945, ENSG00000227946, ENSG00000227953, ENSG00000227959, ENSG00000227962, ENSG00000228007, ENSG00000228015, ENSG00000228037, ENSG00000228040, ENSG00000228043, ENSG00000228044, ENSG00000228055, ENSG00000228065, ENSG00000228076, ENSG00000228081,
ENSG00000228082, ENSG00000228089, ENSG00000228098, ENSG00000228112, ENSG00000228118, ENSG00000228124, ENSG00000228125, ENSG00000228141, ENSG00000228144, ENSG00000228146, ENSG00000228154, ENSG00000228158, ENSG00000228169, ENSG00000228174, ENSG00000228175, ENSG00000228181, ENSG00000228191, ENSG00000228196, ENSG00000228201, ENSG00000228217, ENSG00000228218, ENSG00000228236, ENSG00000228238, ENSG00000228242, ENSG00000228252,
ENSG00000228259, ENSG00000228261, ENSG00000228262, ENSG00000228265, ENSG00000228274, ENSG00000228275, ENSG00000228283, ENSG00000228285, ENSG00000228286, ENSG00000228288, ENSG00000228289, ENSG00000228293, ENSG00000228305, ENSG00000228312, ENSG00000228322, ENSG00000228323, ENSG00000228327, ENSG00000228328, ENSG00000228330, ENSG00000228335, ENSG00000228340, ENSG00000228348, ENSG00000228350, ENSG00000228360, ENSG00000228366,
ENSG00000228393, ENSG00000228398, ENSG00000228404, ENSG00000228407, ENSG00000228420, ENSG00000228430, ENSG00000228432, ENSG00000228437, ENSG00000228438, ENSG00000228445, ENSG00000228446, ENSG00000228450, ENSG00000228453, ENSG00000228466, ENSG00000228477, ENSG00000228480, ENSG00000228481, ENSG00000228485, ENSG00000228492, ENSG00000228499, ENSG00000228502, ENSG00000228506, ENSG00000228507, ENSG00000228510, ENSG00000228519,
ENSG00000228525, ENSG00000228532, ENSG00000228547, ENSG00000228551, ENSG00000228589, ENSG00000228612, ENSG00000228616, ENSG00000228620, ENSG00000228624, ENSG00000228643, ENSG00000228663, ENSG00000228665, ENSG00000228685, ENSG00000228700, ENSG00000228703, ENSG00000228704, ENSG00000228709, ENSG00000228711, ENSG00000228721, ENSG00000228737, ENSG00000228750, ENSG00000228755, ENSG00000228782, ENSG00000228791, ENSG00000228799,
ENSG00000228801, ENSG00000228807, ENSG00000228816, ENSG00000228829, ENSG00000228835, ENSG00000228839, ENSG00000228848, ENSG00000228860, ENSG00000228882, ENSG00000228897, ENSG00000228903, ENSG00000228917, ENSG00000228918, ENSG00000228943, ENSG00000228948, ENSG00000228953, ENSG00000228956, ENSG00000228958, ENSG00000228966, ENSG00000228976, ENSG00000228979, ENSG00000228986, ENSG00000228998, ENSG00000229015, ENSG00000229020,
ENSG00000229032, ENSG00000229037, ENSG00000229046, ENSG00000229052, ENSG00000229064, ENSG00000229067, ENSG00000229068, ENSG00000229081, ENSG00000229083, ENSG00000229086, ENSG00000229106, ENSG00000229107, ENSG00000229112, ENSG00000229115, ENSG00000229118, ENSG00000229143, ENSG00000229155, ENSG00000229161, ENSG00000229167, ENSG00000229173, ENSG00000229186, ENSG00000229201, ENSG00000229204, ENSG00000229207, ENSG00000229213,
ENSG00000229220, ENSG00000229228, ENSG00000229237, ENSG00000229239, ENSG00000229256, ENSG00000229259, ENSG00000229273, ENSG00000229276, ENSG00000229281, ENSG00000229291, ENSG00000229299, ENSG00000229334, ENSG00000229338, ENSG00000229357, ENSG00000229358, ENSG00000229365, ENSG00000229367, ENSG00000229386, ENSG00000229388, ENSG00000229389, ENSG00000229399, ENSG00000229401, ENSG00000229407, ENSG00000229409, ENSG00000229413,
ENSG00000229421, ENSG00000229435, ENSG00000229436, ENSG00000229462, ENSG00000229466, ENSG00000229468, ENSG00000229473, ENSG00000229485, ENSG00000229497, ENSG00000229498, ENSG00000229509, ENSG00000229519, ENSG00000229520, ENSG00000229530, ENSG00000229539, ENSG00000229546, ENSG00000229559, ENSG00000229567, ENSG00000229582, ENSG00000229585, ENSG00000229590, ENSG00000229593, ENSG00000229595, ENSG00000229598, ENSG00000229608,
ENSG00000229616, ENSG00000229625, ENSG00000229626, ENSG00000229647, ENSG00000229658, ENSG00000229661, ENSG00000229664, ENSG00000229666, ENSG00000229672, ENSG00000229694, ENSG00000229703, ENSG00000229704, ENSG00000229707, ENSG00000229715, ENSG00000229716, ENSG00000229738, ENSG00000229749, ENSG00000229754, ENSG00000229759, ENSG00000229766, ENSG00000229782, ENSG00000229785, ENSG00000229792, ENSG00000229814, ENSG00000229815,
ENSG00000229816, ENSG00000229820, ENSG00000229836, ENSG00000229840, ENSG00000229853, ENSG00000229857, ENSG00000229862, ENSG00000229878, ENSG00000229886, ENSG00000229921, ENSG00000229931, ENSG00000229938, ENSG00000229946, ENSG00000229947, ENSG00000229948, ENSG00000229970, ENSG00000229989, ENSG00000229992, ENSG00000230003, ENSG00000230005, ENSG00000230021, ENSG00000230022, ENSG00000230024, ENSG00000230026, ENSG00000230039,
ENSG00000230043, ENSG00000230046, ENSG00000230053, ENSG00000230061, ENSG00000230067, ENSG00000230079, ENSG00000230084, ENSG00000230091, ENSG00000230097, ENSG00000230098, ENSG00000230104, ENSG00000230118, ENSG00000230121, ENSG00000230122, ENSG00000230124, ENSG00000230138, ENSG00000230140, ENSG00000230142, ENSG00000230146, ENSG00000230154, ENSG00000230155, ENSG00000230156, ENSG00000230157, ENSG00000230165, ENSG00000230183,
ENSG00000230185, ENSG00000230198, ENSG00000230201, ENSG00000230204, ENSG00000230212, ENSG00000230216, ENSG00000230227, ENSG00000230244, ENSG00000230256, ENSG00000230258, ENSG00000230273, ENSG00000230280, ENSG00000230284, ENSG00000230289, ENSG00000230290, ENSG00000230294, ENSG00000230309, ENSG00000230310, ENSG00000230323, ENSG00000230328, ENSG00000230337, ENSG00000230339, ENSG00000230375, ENSG00000230385, ENSG00000230398,
ENSG00000230409, ENSG00000230428, ENSG00000230438, ENSG00000230444, ENSG00000230450, ENSG00000230457, ENSG00000230465, ENSG00000230477, ENSG00000230482, ENSG00000230500, ENSG00000230521, ENSG00000230530, ENSG00000230535, ENSG00000230538, ENSG00000230555, ENSG00000230570, ENSG00000230571, ENSG00000230603, ENSG00000230607, ENSG00000230611, ENSG00000230614, ENSG00000230618, ENSG00000230637, ENSG00000230641, ENSG00000230647,
ENSG00000230658, ENSG00000230661, ENSG00000230665, ENSG00000230673, ENSG00000230682, ENSG00000230690, ENSG00000230695, ENSG00000230703, ENSG00000230706, ENSG00000230710, ENSG00000230715, ENSG00000230718, ENSG00000230729, ENSG00000230731, ENSG00000230739, ENSG00000230756, ENSG00000230769, ENSG00000230789, ENSG00000230796, ENSG00000230807, ENSG00000230823, ENSG00000230832, ENSG00000230833, ENSG00000230834, ENSG00000230845,
ENSG00000230849, ENSG00000230852, ENSG00000230865, ENSG00000230866, ENSG00000230879, ENSG00000230882, ENSG00000230886, ENSG00000230899, ENSG00000230910, ENSG00000230913, ENSG00000230914, ENSG00000230918, ENSG00000230929, ENSG00000230932, ENSG00000230952, ENSG00000230955, ENSG00000230980, ENSG00000230982, ENSG00000230992, ENSG00000230993, ENSG00000230994, ENSG00000230997, ENSG00000231004, ENSG00000231005, ENSG00000231017,
ENSG00000231027, ENSG00000231031, ENSG00000231034, ENSG00000231069, ENSG00000231072, ENSG00000231079, ENSG00000231084, ENSG00000231086, ENSG00000231095, ENSG00000231102, ENSG00000231113, ENSG00000231120, ENSG00000231123, ENSG00000231139, ENSG00000231147, ENSG00000231153, ENSG00000231154, ENSG00000231160, ENSG00000231167, ENSG00000231169, ENSG00000231170, ENSG00000231184, ENSG00000231187, ENSG00000231188, ENSG00000231196,
ENSG00000231207, ENSG00000231208, ENSG00000231210, ENSG00000231228, ENSG00000231231, ENSG00000231234, ENSG00000231240, ENSG00000231243, ENSG00000231245, ENSG00000231261, ENSG00000231264, ENSG00000231265, ENSG00000231271, ENSG00000231293, ENSG00000231294, ENSG00000231302, ENSG00000231304, ENSG00000231313, ENSG00000231340, ENSG00000231345, ENSG00000231346, ENSG00000231362, ENSG00000231369, ENSG00000231381, ENSG00000231395,
ENSG00000231397, ENSG00000231398, ENSG00000231409, ENSG00000231417, ENSG00000231424, ENSG00000231441, ENSG00000231445, ENSG00000231461, ENSG00000231466, ENSG00000231467, ENSG00000231470, ENSG00000231513, ENSG00000231516, ENSG00000231525, ENSG00000231534, ENSG00000231536, ENSG00000231542, ENSG00000231544, ENSG00000231547, ENSG00000231549, ENSG00000231550, ENSG00000231565, ENSG00000231566, ENSG00000231569, ENSG00000231584,
ENSG00000231585, ENSG00000231588, ENSG00000231599, ENSG00000231625, ENSG00000231643, ENSG00000231648, ENSG00000231655, ENSG00000231668, ENSG00000231675, ENSG00000231697, ENSG00000231699, ENSG00000231702, ENSG00000231703, ENSG00000231711, ENSG00000231715, ENSG00000231726, ENSG00000231741, ENSG00000231743, ENSG00000231744, ENSG00000231747, ENSG00000231764, ENSG00000231770, ENSG00000231793, ENSG00000231799, ENSG00000231801,
ENSG00000231802, ENSG00000231808, ENSG00000231822, ENSG00000231827, ENSG00000231837, ENSG00000231840, ENSG00000231856, ENSG00000231878, ENSG00000231881, ENSG00000231884, ENSG00000231888, ENSG00000231909, ENSG00000231920, ENSG00000231923, ENSG00000231931, ENSG00000231937, ENSG00000231942, ENSG00000231976, ENSG00000231978, ENSG00000231980, ENSG00000231991, ENSG00000232009, ENSG00000232015, ENSG00000232022, ENSG00000232044,
ENSG00000232046, ENSG00000232057, ENSG00000232063, ENSG00000232065, ENSG00000232080, ENSG00000232081, ENSG00000232096, ENSG00000232098, ENSG00000232104, ENSG00000232115, ENSG00000232117, ENSG00000232121, ENSG00000232155, ENSG00000232161, ENSG00000232167, ENSG00000232174, ENSG00000232185, ENSG00000232187, ENSG00000232196, ENSG00000232200, ENSG00000232202, ENSG00000232203, ENSG00000232208, ENSG00000232212, ENSG00000232218,
ENSG00000232229, ENSG00000232230, ENSG00000232238, ENSG00000232240, ENSG00000232241, ENSG00000232249, ENSG00000232259, ENSG00000232265, ENSG00000232273, ENSG00000232281, ENSG00000232296, ENSG00000232298, ENSG00000232332, ENSG00000232334, ENSG00000232342, ENSG00000232352, ENSG00000232354, ENSG00000232355, ENSG00000232368, ENSG00000232369, ENSG00000232370, ENSG00000232380, ENSG00000232389, ENSG00000232406, ENSG00000232407,
ENSG00000232412, ENSG00000232422, ENSG00000232437, ENSG00000232445, ENSG00000232455, ENSG00000232460, ENSG00000232467, ENSG00000232474, ENSG00000232480, ENSG00000232486, ENSG00000232487, ENSG00000232489, ENSG00000232497, ENSG00000232503, ENSG00000232504, ENSG00000232518, ENSG00000232525, ENSG00000232528, ENSG00000232532, ENSG00000232546, ENSG00000232553, ENSG00000232599, ENSG00000232605, ENSG00000232608, ENSG00000232610,
ENSG00000232624, ENSG00000232627, ENSG00000232630, ENSG00000232633, ENSG00000232646, ENSG00000232654, ENSG00000232663, ENSG00000232675, ENSG00000232687, ENSG00000232696, ENSG00000232698, ENSG00000232701, ENSG00000232702, ENSG00000232722, ENSG00000232725, ENSG00000232727, ENSG00000232728, ENSG00000232736, ENSG00000232739, ENSG00000232743, ENSG00000232750, ENSG00000232756, ENSG00000232757, ENSG00000232765, ENSG00000232788,
ENSG00000232789, ENSG00000232791, ENSG00000232794, ENSG00000232799, ENSG00000232805, ENSG00000232807, ENSG00000232815, ENSG00000232823, ENSG00000232830, ENSG00000232832, ENSG00000232834, ENSG00000232848, ENSG00000232857, ENSG00000232874, ENSG00000232875, ENSG00000232879, ENSG00000232882, ENSG00000232889, ENSG00000232896, ENSG00000232901, ENSG00000232909, ENSG00000232912, ENSG00000232915, ENSG00000232917, ENSG00000232925,
ENSG00000232943, ENSG00000232944, ENSG00000232946, ENSG00000232947, ENSG00000232953, ENSG00000232963, ENSG00000232970, ENSG00000232983, ENSG00000232994, ENSG00000232999, ENSG00000233008, ENSG00000233010, ENSG00000233018, ENSG00000233021, ENSG00000233025, ENSG00000233028, ENSG00000233033, ENSG00000233045, ENSG00000233058, ENSG00000233073, ENSG00000233081, ENSG00000233098, ENSG00000233108, ENSG00000233109, ENSG00000233117,
ENSG00000233118, ENSG00000233124, ENSG00000233133, ENSG00000233143, ENSG00000233155, ENSG00000233183, ENSG00000233197, ENSG00000233200, ENSG00000233203, ENSG00000233225, ENSG00000233229, ENSG00000233246, ENSG00000233247, ENSG00000233255, ENSG00000233270, ENSG00000233275, ENSG00000233304, ENSG00000233313, ENSG00000233318, ENSG00000233328, ENSG00000233347, ENSG00000233352, ENSG00000233367, ENSG00000233383, ENSG00000233396,
ENSG00000233410, ENSG00000233433, ENSG00000233437, ENSG00000233438, ENSG00000233457, ENSG00000233482, ENSG00000233483, ENSG00000233487, ENSG00000233509, ENSG00000233511, ENSG00000233516, ENSG00000233524, ENSG00000233529, ENSG00000233542, ENSG00000233543, ENSG00000233547, ENSG00000233576, ENSG00000233588, ENSG00000233590, ENSG00000233613, ENSG00000233639, ENSG00000233643, ENSG00000233644, ENSG00000233656, ENSG00000233661,
ENSG00000233664, ENSG00000233672, ENSG00000233673, ENSG00000233674, ENSG00000233683, ENSG00000233691, ENSG00000233695, ENSG00000233705, ENSG00000233711, ENSG00000233713, ENSG00000233717, ENSG00000233720, ENSG00000233723, ENSG00000233733, ENSG00000233747, ENSG00000233751, ENSG00000233766, ENSG00000233778, ENSG00000233780, ENSG00000233792, ENSG00000233797, ENSG00000233806, ENSG00000233818, ENSG00000233821, ENSG00000233825,
ENSG00000233827, ENSG00000233829, ENSG00000233830, ENSG00000233836, ENSG00000233838, ENSG00000233846, ENSG00000233848, ENSG00000233850, ENSG00000233851, ENSG00000233860, ENSG00000233871, ENSG00000233872, ENSG00000233877, ENSG00000233885, ENSG00000233891, ENSG00000233902, ENSG00000233915, ENSG00000233918, ENSG00000233928, ENSG00000233929, ENSG00000233933, ENSG00000233937, ENSG00000233962, ENSG00000233966, ENSG00000233974,
ENSG00000233975, ENSG00000233979, ENSG00000233980, ENSG00000233990, ENSG00000233996, ENSG00000233998, ENSG00000234001, ENSG00000234008, ENSG00000234016, ENSG00000234025, ENSG00000234026, ENSG00000234041, ENSG00000234043, ENSG00000234062, ENSG00000234076, ENSG00000234087, ENSG00000234091, ENSG00000234108, ENSG00000234115, ENSG00000234117, ENSG00000234122, ENSG00000234159, ENSG00000234168, ENSG00000234170, ENSG00000234177,
ENSG00000234189, ENSG00000234193, ENSG00000234200, ENSG00000234204, ENSG00000234206, ENSG00000234232, ENSG00000234233, ENSG00000234259, ENSG00000234261, ENSG00000234272, ENSG00000234274, ENSG00000234279, ENSG00000234282, ENSG00000234311, ENSG00000234315, ENSG00000234322, ENSG00000234323, ENSG00000234336, ENSG00000234337, ENSG00000234350, ENSG00000234352, ENSG00000234354, ENSG00000234355, ENSG00000234356, ENSG00000234373,
ENSG00000234379, ENSG00000234383, ENSG00000234397, ENSG00000234402, ENSG00000234425, ENSG00000234426, ENSG00000234445, ENSG00000234476, ENSG00000234477, ENSG00000234478, ENSG00000234494, ENSG00000234500, ENSG00000234509, ENSG00000234515, ENSG00000234518, ENSG00000234521, ENSG00000234534, ENSG00000234535, ENSG00000234556, ENSG00000234558, ENSG00000234568, ENSG00000234569, ENSG00000234571, ENSG00000234575, ENSG00000234588,
ENSG00000234589, ENSG00000234592, ENSG00000234595, ENSG00000234604, ENSG00000234607, ENSG00000234614, ENSG00000234624, ENSG00000234627, ENSG00000234629, ENSG00000234636, ENSG00000234647, ENSG00000234658, ENSG00000234664, ENSG00000234678, ENSG00000234683, ENSG00000234685, ENSG00000234688, ENSG00000234689, ENSG00000234690, ENSG00000234695, ENSG00000234699, ENSG00000234703, ENSG00000234709, ENSG00000234713, ENSG00000234721,
ENSG00000234772, ENSG00000234773, ENSG00000234775, ENSG00000234784, ENSG00000234789, ENSG00000234800, ENSG00000234811, ENSG00000234816, ENSG00000234871, ENSG00000234872, ENSG00000234894, ENSG00000234907, ENSG00000234922, ENSG00000234927, ENSG00000234928, ENSG00000234946, ENSG00000234964, ENSG00000234967, ENSG00000234983, ENSG00000235009, ENSG00000235010, ENSG00000235013, ENSG00000235015, ENSG00000235020, ENSG00000235021,
ENSG00000235028, ENSG00000235032, ENSG00000235036, ENSG00000235042, ENSG00000235043, ENSG00000235045, ENSG00000235050, ENSG00000235051, ENSG00000235058, ENSG00000235062, ENSG00000235064, ENSG00000235072, ENSG00000235079, ENSG00000235082, ENSG00000235083, ENSG00000235084, ENSG00000235090, ENSG00000235095, ENSG00000235101, ENSG00000235102, ENSG00000235105, ENSG00000235108, ENSG00000235113, ENSG00000235115, ENSG00000235120,
ENSG00000235121, ENSG00000235128, ENSG00000235141, ENSG00000235151, ENSG00000235159, ENSG00000235181, ENSG00000235189, ENSG00000235200, ENSG00000235201, ENSG00000235214, ENSG00000235224, ENSG00000235237, ENSG00000235238, ENSG00000235240, ENSG00000235253, ENSG00000235267, ENSG00000235278, ENSG00000235280, ENSG00000235285, ENSG00000235286, ENSG00000235289, ENSG00000235290, ENSG00000235298, ENSG00000235316, ENSG00000235319,
ENSG00000235323, ENSG00000235333, ENSG00000235338, ENSG00000235339, ENSG00000235354, ENSG00000235357, ENSG00000235361, ENSG00000235370, ENSG00000235371, ENSG00000235408, ENSG00000235410, ENSG00000235411, ENSG00000235415, ENSG00000235416, ENSG00000235420, ENSG00000235424, ENSG00000235432, ENSG00000235438, ENSG00000235454, ENSG00000235463, ENSG00000235483, ENSG00000235489, ENSG00000235491, ENSG00000235497, ENSG00000235501,
ENSG00000235510, ENSG00000235513, ENSG00000235522, ENSG00000235525, ENSG00000235534, ENSG00000235546, ENSG00000235549, ENSG00000235554, ENSG00000235555, ENSG00000235559, ENSG00000235563, ENSG00000235579, ENSG00000235581, ENSG00000235586, ENSG00000235606, ENSG00000235609, ENSG00000235616, ENSG00000235628, ENSG00000235636, ENSG00000235645, ENSG00000235647, ENSG00000235655, ENSG00000235656, ENSG00000235663, ENSG00000235665,
ENSG00000235672, ENSG00000235674, ENSG00000235681, ENSG00000235685, ENSG00000235695, ENSG00000235720, ENSG00000235733, ENSG00000235734, ENSG00000235738, ENSG00000235743, ENSG00000235746, ENSG00000235748, ENSG00000235763, ENSG00000235775, ENSG00000235785, ENSG00000235790, ENSG00000235797, ENSG00000235811, ENSG00000235816, ENSG00000235822, ENSG00000235848, ENSG00000235859, ENSG00000235861, ENSG00000235876, ENSG00000235888,
ENSG00000235908, ENSG00000235910, ENSG00000235911, ENSG00000235912, ENSG00000235924, ENSG00000235944, ENSG00000235957, ENSG00000235967, ENSG00000235988, ENSG00000235991, ENSG00000235993, ENSG00000235994, ENSG00000235997, ENSG00000236005, ENSG00000236008, ENSG00000236012, ENSG00000236015, ENSG00000236017, ENSG00000236018, ENSG00000236021, ENSG00000236025, ENSG00000236044, ENSG00000236053, ENSG00000236054, ENSG00000236060,
ENSG00000236065, ENSG00000236073, ENSG00000236080, ENSG00000236085, ENSG00000236090, ENSG00000236099, ENSG00000236107, ENSG00000236115, ENSG00000236118, ENSG00000236121, ENSG00000236136, ENSG00000236141, ENSG00000236146, ENSG00000236153, ENSG00000236165, ENSG00000236168, ENSG00000236176, ENSG00000236182, ENSG00000236200, ENSG00000236208, ENSG00000236216, ENSG00000236229, ENSG00000236244, ENSG00000236252, ENSG00000236255,
ENSG00000236269, ENSG00000236278, ENSG00000236281, ENSG00000236307, ENSG00000236312, ENSG00000236318, ENSG00000236327, ENSG00000236333, ENSG00000236343, ENSG00000236347, ENSG00000236349, ENSG00000236352, ENSG00000236355, ENSG00000236380, ENSG00000236382, ENSG00000236388, ENSG00000236394, ENSG00000236405, ENSG00000236409, ENSG00000236420, ENSG00000236430, ENSG00000236437, ENSG00000236440, ENSG00000236442, ENSG00000236445,
ENSG00000236456, ENSG00000236473, ENSG00000236476, ENSG00000236478, ENSG00000236491, ENSG00000236493, ENSG00000236500, ENSG00000236504, ENSG00000236505, ENSG00000236514, ENSG00000236519, ENSG00000236527, ENSG00000236533, ENSG00000236540, ENSG00000236542, ENSG00000236555, ENSG00000236562, ENSG00000236580, ENSG00000236583, ENSG00000236591, ENSG00000236606, ENSG00000236616, ENSG00000236617, ENSG00000236636, ENSG00000236643,
ENSG00000236658, ENSG00000236677, ENSG00000236710, ENSG00000236711, ENSG00000236713, ENSG00000236717, ENSG00000236750, ENSG00000236751, ENSG00000236773, ENSG00000236777, ENSG00000236790, ENSG00000236792, ENSG00000236807, ENSG00000236816, ENSG00000236818, ENSG00000236834, ENSG00000236847, ENSG00000236848, ENSG00000236858, ENSG00000236867, ENSG00000236869, ENSG00000236894, ENSG00000236908, ENSG00000236928, ENSG00000236936,
ENSG00000236939, ENSG00000236940, ENSG00000236957, ENSG00000236963, ENSG00000236988, ENSG00000237000, ENSG00000237004, ENSG00000237008, ENSG00000237017, ENSG00000237021, ENSG00000237025, ENSG00000237026, ENSG00000237027, ENSG00000237039, ENSG00000237042, ENSG00000237053, ENSG00000237054, ENSG00000237057, ENSG00000237074, ENSG00000237099, ENSG00000237107, ENSG00000237118, ENSG00000237121, ENSG00000237126, ENSG00000237130,
ENSG00000237137, ENSG00000237138, ENSG00000237141, ENSG00000237154, ENSG00000237158, ENSG00000237166, ENSG00000237169, ENSG00000237180, ENSG00000237193, ENSG00000237194, ENSG00000237200, ENSG00000237206, ENSG00000237212, ENSG00000237234, ENSG00000237236, ENSG00000237249, ENSG00000237259, ENSG00000237263, ENSG00000237264, ENSG00000237265, ENSG00000237268, ENSG00000237274, ENSG00000237276, ENSG00000237298, ENSG00000237301,
ENSG00000237308, ENSG00000237323, ENSG00000237329, ENSG00000237349, ENSG00000237351, ENSG00000237352, ENSG00000237361, ENSG00000237379, ENSG00000237380, ENSG00000237398, ENSG00000237402, ENSG00000237423, ENSG00000237426, ENSG00000237436, ENSG00000237438, ENSG00000237439, ENSG00000237451, ENSG00000237453, ENSG00000237458, ENSG00000237460, ENSG00000237493, ENSG00000237494, ENSG00000237499, ENSG00000237517, ENSG00000237525,
ENSG00000237530, ENSG00000237539, ENSG00000237540, ENSG00000237555, ENSG00000237557, ENSG00000237567, ENSG00000237580, ENSG00000237584, ENSG00000237601, ENSG00000237620, ENSG00000237623, ENSG00000237629, ENSG00000237637, ENSG00000237643, ENSG00000237653, ENSG00000237661, ENSG00000237662, ENSG00000237663, ENSG00000237669, ENSG00000237672, ENSG00000237679, ENSG00000237682, ENSG00000237685, ENSG00000237687, ENSG00000237704,
ENSG00000237716, ENSG00000237719, ENSG00000237728, ENSG00000237746, ENSG00000237749, ENSG00000237753, ENSG00000237757, ENSG00000237758, ENSG00000237775, ENSG00000237782, ENSG00000237784, ENSG00000237786, ENSG00000237797, ENSG00000237801, ENSG00000237810, ENSG00000237821, ENSG00000237828, ENSG00000237836, ENSG00000237854, ENSG00000237860, ENSG00000237861, ENSG00000237863, ENSG00000237864, ENSG00000237879, ENSG00000237888,
ENSG00000237897, ENSG00000237920, ENSG00000237922, ENSG00000237929, ENSG00000237931, ENSG00000237938, ENSG00000237945, ENSG00000237947, ENSG00000237953, ENSG00000237963, ENSG00000237977, ENSG00000237978, ENSG00000237979, ENSG00000237980, ENSG00000237990, ENSG00000238008, ENSG00000238018, ENSG00000238021, ENSG00000238022, ENSG00000238041, ENSG00000238045, ENSG00000238048, ENSG00000238049, ENSG00000238055, ENSG00000238058,
ENSG00000238076, ENSG00000238085, ENSG00000238094, ENSG00000238108, ENSG00000238123, ENSG00000238132, ENSG00000238137, ENSG00000238138, ENSG00000238139, ENSG00000238141, ENSG00000238150, ENSG00000238153, ENSG00000238156, ENSG00000238164, ENSG00000238165, ENSG00000238166, ENSG00000238168, ENSG00000238173, ENSG00000238178, ENSG00000238188, ENSG00000238199, ENSG00000238215, ENSG00000238220, ENSG00000238221, ENSG00000238225,
ENSG00000238231, ENSG00000238246, ENSG00000238249, ENSG00000238251, ENSG00000238254, ENSG00000238259, ENSG00000238266, ENSG00000238268, ENSG00000238275, ENSG00000238279, ENSG00000238286, ENSG00000238287, ENSG00000238290, ENSG00000238344, ENSG00000238755, ENSG00000239112, ENSG00000239207, ENSG00000239218, ENSG00000239227, ENSG00000239238, ENSG00000239254, ENSG00000239265, ENSG00000239281, ENSG00000239323, ENSG00000239332,
ENSG00000239392, ENSG00000239405, ENSG00000239408, ENSG00000239432, ENSG00000239435, ENSG00000239443, ENSG00000239445, ENSG00000239455, ENSG00000239486, ENSG00000239500, ENSG00000239503, ENSG00000239523, ENSG00000239539, ENSG00000239544, ENSG00000239556, ENSG00000239559, ENSG00000239602, ENSG00000239607, ENSG00000239614, ENSG00000239641, ENSG00000239670, ENSG00000239706, ENSG00000239719, ENSG00000239783, ENSG00000239809,
ENSG00000239828, ENSG00000239831, ENSG00000239881, ENSG00000239899, ENSG00000239911, ENSG00000239912, ENSG00000239917, ENSG00000239926, ENSG00000239941, ENSG00000239944, ENSG00000239969, ENSG00000239985, ENSG00000239995, ENSG00000240002, ENSG00000240006, ENSG00000240036, ENSG00000240048, ENSG00000240050, ENSG00000240052, ENSG00000240063, ENSG00000240107, ENSG00000240121, ENSG00000240122, ENSG00000240132, ENSG00000240180,
ENSG00000240197, ENSG00000240216, ENSG00000240219, ENSG00000240246, ENSG00000240281, ENSG00000240328, ENSG00000240338, ENSG00000240427, ENSG00000240429, ENSG00000240435, ENSG00000240454, ENSG00000240463, ENSG00000240477, ENSG00000240489, ENSG00000240490, ENSG00000240520, ENSG00000240524, ENSG00000240535, ENSG00000240652, ENSG00000240695, ENSG00000240759, ENSG00000240761, ENSG00000240790, ENSG00000240869, ENSG00000240875,
ENSG00000240919, ENSG00000240970, ENSG00000240995, ENSG00000241035, ENSG00000241043, ENSG00000241069, ENSG00000241095, ENSG00000241102, ENSG00000241112, ENSG00000241143, ENSG00000241146, ENSG00000241162, ENSG00000241255, ENSG00000241257, ENSG00000241318, ENSG00000241350, ENSG00000241353, ENSG00000241362, ENSG00000241383, ENSG00000241411, ENSG00000241416, ENSG00000241434, ENSG00000241438, ENSG00000241439, ENSG00000241456
